CTD Gene-Chemical Interactions
Organism: Homo sapiens
Source: Harmonizome
Chemical-gene interactions curated from literature

## 3-oxocholan-24-oic acid
Genes: NR1I2, VDR

## metsulfuron methyl
A N-sulfonylurea in which the sulfonyl group is attached to a 2-(methoxycarbonyl)phenyl group while a (4-methoxy-6-methyl-1,3,5-triazin-2-yl group replaces one of the amino hydrogens of the remaining urea group. (Chemical Entities of Biological Interest Ontology, CHEBI_39678)
Genes: AHR

## Boric Acids
Hydroxy boron compounds of general formula BxOyHz. (Chemical Entities of Biological Interest Ontology, CHEBI_59765)
Genes: GGT1

## 4-((2-(1-methyl-2-pyrrolidinyl)ethyl)thio)phenol hydrochloride
Genes: CHRNB4

## vasotocin, (beta-mercapto-beta,beta-cyclopentamethylenepropionic acid)-O-methyl-Tyr(2)-Thr(4)-Orn(8)-Tyr(9)-NH2
Genes: OXTR

## Hydroxy Acids
Any carboxylic acid with at least one hydroxy group. (Chemical Entities of Biological Interest Ontology, CHEBI_24669)
Genes: PON1

## N-acetyl-S-(2-carbamoylethyl)cysteine
Genes: GSTM1

## thiosalicylic acid
Genes: CASP3, CASP8, FAS

## 2-ethylidene-1,5-dimethyl-3,3-diphenylpyrrolidine
A diarylmethane that has formula C20H23N. (Chemical Entities of Biological Interest Ontology, CHEBI_80645)
Genes: CYP19A1

## 4-(4-(2,3-dihydrobenzo(1,4)dioxin-6-yl)-5-pyridin-2-yl-1H-imidazol-2-yl)benzamide
Genes: DVL2, LRP6, WNT3A

## N-(2-(1-azabicyclo(3.3.0)octan-5-yl)ethyl)-2-nitroaniline
Genes: CHRM1

## beta-penta-O-galloyl-glucose
Genes: RELA, TNF

## fructus schizandrae, radix ginseng, radix ophiopogonis drug combination
Genes: CYP3A4, CYP3A5

## SAD-128
Genes: ACHE, CHRNA7

## 1-amino-1,3-dicarboxycyclopentane
Genes: GRIA4, MAP2

## p-271 peptide
Genes: LHB

## cholanic acid
A steroid acid that consists of cholane having a carboxy group in place of the methyl group at position 24. (Chemical Entities of Biological Interest Ontology, CHEBI_36237)
Genes: EFNA1, EPHA2, NR1H4, VDR

## methyl tert-butyl ether
An ether having methyl and tert-butyl as the two alkyl components. (Chemical Entities of Biological Interest Ontology, CHEBI_27642)
Genes: CYP2A6, GABRA1, MAPK1, MAPK3, SOD3

## 1,3-dipropyl-8-(2-amino-4-chlorophenyl)xanthine
Genes: ADORA1

## Glycocholic Acid
A bile acid glycine conjugate having cholic acid as the bile acid component. (Chemical Entities of Biological Interest Ontology, CHEBI_17687)
Genes: ABCB11, ABCC1, NR1H4

## alpha-pyrrolidinovalerophenone
Genes: DRD1, DRD2

## N-isobutyl-N-(4-methoxyphenylsulfonyl)glycylhydroxamic acid
Genes: EGFR, HBEGF

## Dithionitrobenzoic Acid
Genes: ADORA1, ALB, MT3, PTGR1, TXNRD1, TXNRD2

## Ethyl Methanesulfonate
A methanesulfonate ester resulting from the formal condensation of methanesulfonic acid with ethanol. (Chemical Entities of Biological Interest Ontology, CHEBI_23994)
Genes: CD59, HPRT1, MPG

## 2-(6-((3,4-dihydro-2H-chromen-2-ylmethyl)amino)hexyl)tetrahydro-1H-pyrrolo(1,2-c)imidazole-1,3(2H)-dione
Genes: HTR1A

## 7-(hydroxyimino)cyclopropan(b)chromen-1a-carbxoylic acid ethyl ester
Genes: GRM1, MAPK1, MAPK3

## lucidenic acid N
A tetracyclic triterpenoid that is 25,26,27-trinorlanost-8-en-24-oic acid substituted by hydroxy groups at positions 3 and 7 and oxo groups at positions 11 and 15 respectively (the 3beta,5alpha,7beta stereoisomer). Isolated from the fruiting bodies of Ganoderma lucidum, it exhibits cytotoxicity against tumour cells. (Chemical Entities of Biological Interest Ontology, CHEBI_66595)
Genes: HMOX1

## 2-aminomethyl-2-tricyclo(3.3.1.1(1,7))decaneacetic acid hydrochloride
Genes: CACNA1D, CACNA2D1, CACNB3

## Iron Chelating Agents
Genes: CP, IFNG, IL12A, IL12B, IL18

## allyl chloride
An organochlorine compound that has formula C3H5Cl. (Chemical Entities of Biological Interest Ontology, CHEBI_82379)
Genes: BAX, BCL2, CASP3, CAT, CYCS

